Organism: Mus musculus
Source: Alliance of Genome Resources disease annotations (part 2 of 2)
Evidence codes: IEA electronic annotation; TAS traceable author statement

Associated genes, continued:
- Ing3: implicated via orthology, IEA based on Ing3 (Rno)
- Skp2: marker via orthology, IEA based on Skp2 (Rno)
- Banf1: marker via orthology, IEA based on BANF1 (Hsa), Banf1 (Rno)
- Cldn1: marker via orthology, IEA based on CLDN1 (Hsa), Cldn1 (Rno)
- Abcb1b: implicated via orthology, IEA based on ABCB1 (Hsa)
- Hnrnpa2b1: marker via orthology, IEA based on HNRNPA2B1 (Hsa), Hnrnpa2b1 (Rno)
- Fasl: marker via orthology, IEA based on FASLG (Hsa)
- Mir136: marker via orthology, IEA based on MIR136 (Hsa)
- Mir96: marker via orthology, IEA based on MIR96 (Hsa)
- Eftud2: implicated via orthology, IEA based on EFTUD2 (Hsa)
- Nfkb1: implicated via orthology, IEA based on NFKB1 (Hsa) | marker via orthology, IEA based on Nfkb1 (Rno)
- Arrb2 (arrestin, beta 2): marker via orthology, IEA based on Arrb2 (Rno)
- Snrpe: implicated via orthology, IEA based on SNRPE (Hsa)
- Cps1: marker via orthology, IEA based on CPS1 (Hsa)
- Gpc1: marker via orthology, IEA based on GPC1 (Hsa)
- Hp: marker via orthology, IEA based on HP (Hsa)
- Sf3b4: marker via orthology, IEA based on SF3B4 (Hsa), Sf3b4 (Rno); IEA based on SF3B4 (Hsa) | implicated via orthology, IEA based on SF3B4 (Hsa)
- Pfas: marker via orthology, IEA based on PFAS (Hsa), Pfas (Rno)
- Smg9: marker via orthology, IEA based on SMG9 (Hsa)
- Ifna15: implicated via orthology, IEA based on IFNA1 (Hsa), IFNA2 (Hsa)
- Gmps: marker via orthology, IEA based on Gmps (Rno)
- Mir23b: implicated via orthology, IEA based on MIR23B (Hsa)
- Il6st: marker via orthology, IEA based on Il6st (Rno)
- Apoc2: marker via orthology, IEA based on APOC2 (Hsa)
- Stmn1: marker via orthology, IEA based on STMN1 (Hsa)
- Kdm3a: marker via orthology, IEA based on KDM3A (Hsa)
- Akt1: marker via orthology, IEA based on AKT1 (Hsa); IEA based on Akt1 (Rno)
- Ddx3x (DEAD box helicase 3, X-linked): marker via orthology, IEA based on DDX3X (Hsa)
- Hnrnpl: implicated via orthology, IEA based on HNRNPL (Hsa)
- Dsn1: marker via orthology, IEA based on DSN1 (Hsa)
- Prex2: marker via orthology, IEA based on PREX2 (Hsa)
- Uri1: implicated via orthology, IEA based on URI1 (Hsa)
- Foxm1: implicated, TAS (Foxm1<tm1Rhc>) PMID:15082532
- Casp9: marker via orthology, IEA based on Casp9 (Rno)
- Insr: marker via orthology, IEA based on INSR (Hsa), Insr (Rno) | implicated via orthology, IEA based on Insr (Rno)
- Pfn2: marker via orthology, IEA based on PFN2 (Hsa)
- Hamp2: implicated via orthology, IEA based on HAMP (Hsa), Hamp (Rno)
- Erbb3: marker via orthology, IEA based on ERBB3 (Hsa)
- Casp3: marker via orthology, IEA based on Casp3 (Rno)
- Cxcl10: marker via orthology, IEA based on CXCL10 (Hsa)
- Cbl: marker via orthology, IEA based on CBL (Hsa)
- Tbx3: marker via orthology, IEA based on TBX3 (Hsa)
- Traf7: implicated via orthology, IEA based on TRAF7 (Hsa)
- Pcna: marker via orthology, IEA based on Pcna (Rno)
- Rit1: implicated via orthology, IEA based on RIT1 (Hsa)
- Ifna12: implicated via orthology, IEA based on IFNA1 (Hsa), IFNA2 (Hsa)
- C3: marker via orthology, IEA based on C3 (Rno)
- Icam1: marker via orthology, IEA based on ICAM1 (Hsa)
- Mir130b: marker via orthology, IEA based on MIR130B (Hsa)
- Ezh2: implicated via orthology, IEA based on EZH2 (Hsa) | marker via orthology, IEA based on EZH2 (Hsa)
- Cers6: implicated via orthology, IEA based on LAG1 (Sce)
- Apoc3: marker via orthology, IEA based on APOC3 (Hsa) | implicated via orthology, IEA based on APOC3 (Hsa)
- Ass1: implicated via orthology, IEA based on ASS1 (Hsa) | marker via orthology, IEA based on ASS1 (Hsa)
- Rgn: marker via orthology, IEA based on Rgn (Rno)
- Ccng1: implicated via orthology, IEA based on CCNG1 (Hsa), Ccng1 (Rno) | marker via orthology, IEA based on CCNG1 (Hsa); IEA based on Ccng1 (Rno)
- Stc2: marker via orthology, IEA based on STC2 (Hsa)
- Tdpoz4: implicated via orthology, IEA based on SPOP (Hsa)
- Apex1: marker via orthology, IEA based on Apex1 (Rno)
- Reg3b: marker via orthology, IEA based on REG3A (Hsa)
- Birc3: implicated via orthology, IEA based on BIRC3 (Hsa) | marker via orthology, IEA based on BIRC3 (Hsa)
- Pon1: marker via orthology, IEA based on PON1 (Hsa)
- Cdk13: implicated via orthology, IEA based on CDK13 (Hsa)
- Col18a1 (collagen, type XVIII, alpha 1): implicated via orthology, IEA based on Col18a1 (Rno)
- Timd5: marker via orthology, IEA based on HAVCR1 (Hsa)
- Itih4: marker via orthology, IEA based on ITIH4 (Hsa)
- Ccne1: marker via orthology, IEA based on Ccne1 (Rno)
- Mir224: marker via orthology, IEA based on MIR224 (Hsa)
- Carm1: marker via orthology, IEA based on Carm1 (Rno)
- Mir122: implicated via orthology, IEA based on MIR122 (Hsa) | marker via orthology, IEA based on MIR122 (Hsa)
- Fosl2: marker via orthology, IEA based on FOSL2 (Hsa)
- Ifna11: implicated via orthology, IEA based on IFNA1 (Hsa), IFNA2 (Hsa)
- Gstm3: implicated via orthology, IEA based on GSTM1 (Hsa)
- Hras: implicated via orthology, IEA based on HRAS (Hsa)
- Fgf15: implicated via orthology, IEA based on FGF19 (Hsa)
- Mirlet7c-1: marker via orthology, IEA based on MIRLET7C (Hsa)
- Dnmt3a: marker via orthology, IEA based on DNMT3A (Hsa)
- Prl: marker via orthology, IEA based on PRL (Hsa)
- Jund (jun D proto-oncogene, AP-1 transcription factor subunit): marker via orthology, IEA based on JUND (Hsa)
- Cd68: marker via orthology, IEA based on CD68 (Hsa)
- Lztr1: implicated via orthology, IEA based on LZTR1 (Hsa)
- Smc3: implicated via orthology, IEA based on SMC3 (Hsa)
- Kcnh1: marker via orthology, IEA based on KCNH1 (Hsa)
- Mbl2: implicated via orthology, IEA based on MBL2 (Hsa) | marker via orthology, IEA based on MBL2 (Hsa)
- Sox30: implicated via orthology, IEA based on SOX30 (Hsa) | marker via orthology, IEA based on SOX30 (Hsa)
- Gstp2: marker via orthology, IEA based on GSTP1 (Hsa)
- Kif1b (kinesin family member 1B): implicated via orthology, IEA based on KIF1B (Hsa) | marker via orthology, IEA based on KIF1B (Hsa)
- Slc38a1: implicated via orthology, IEA based on SLC38A1 (Hsa) | marker via orthology, IEA based on SLC38A1 (Hsa)
- Hamp: implicated via orthology, IEA based on HAMP (Hsa), Hamp (Rno)
- Cops5: marker via orthology, IEA based on COPS5 (Hsa)
- Mir181c: marker via orthology, IEA based on MIR181C (Hsa)
- Aspm: marker via orthology, IEA based on ASPM (Hsa)
- Recql: implicated via orthology, IEA based on RECQL (Hsa) | marker via orthology, IEA based on RECQL (Hsa)
- Xpo5: implicated via orthology, IEA based on XPO5 (Hsa)
- Xdh: marker via orthology, IEA based on Xdh (Rno)
- Cenpa: marker via orthology, IEA based on CENPA (Hsa)
- Slc7a5: marker via orthology, IEA based on SLC7A5 (Hsa); IEA based on Slc7a5 (Rno) | implicated via orthology, IEA based on SLC7A5 (Hsa)
- Cdk4: marker via orthology, IEA based on Cdk4 (Rno)
- Sardh: marker via orthology, IEA based on SARDH (Hsa)
- Gnmt: implicated, TAS (Gnmt<tm1Ymac>) PMID:19035462
- Cers3: implicated via orthology, IEA based on LAG1 (Sce)
- Mir139: marker via orthology, IEA based on MIR139 (Hsa)
- Mdm2: implicated via orthology, IEA based on MDM2 (Hsa)
- Stat5b: marker via orthology, IEA based on STAT5B (Hsa)
- Rad52: marker via orthology, IEA based on RAD52 (Hsa) | implicated via orthology, IEA based on RAD52 (Hsa)
- Smad2: implicated via orthology, IEA based on Smad2 (Rno)
- Mir18b (microRNA 18b): marker via orthology, IEA based on MIR18B (Hsa)
- Ctla4: marker via orthology, IEA based on CTLA4 (Hsa) | implicated via orthology, IEA based on CTLA4 (Hsa)
- Ctnnb1: implicated via orthology, IEA based on CTNNB1 (Hsa)
- Mtrr: implicated via orthology, IEA based on MTRR (Hsa)
- Pik3ca: marker via orthology, IEA based on Pik3ca (Rno) | implicated via orthology, IEA based on PIK3CA (Hsa)
- Enah: marker via orthology, IEA based on ENAH (Hsa)
- Lect2: implicated via orthology, IEA based on LECT2 (Hsa) | marker via orthology, IEA based on LECT2 (Hsa)
- F2: marker via orthology, IEA based on F2 (Hsa)
- Cd274: marker via orthology, IEA based on CD274 (Hsa)
- Mir18: marker via orthology, IEA based on MIR18A (Hsa)
- Mir222: marker via orthology, IEA based on MIR222 (Hsa)
- Snd1: implicated via orthology, IEA based on SND1 (Hsa)
- Nos2: marker via orthology, IEA based on Nos2 (Rno)
- Tep1: implicated via orthology, IEA based on TEP1 (Hsa)
- Wrap53: marker via orthology, IEA based on WRAP53 (Hsa)
- Mapk8: marker via orthology, IEA based on MAPK8 (Hsa)
- A2m: marker via orthology, IEA based on A2m (Rno)
- Lep: implicated via orthology, IEA based on LEP (Hsa), Lep (Rno) | marker via orthology, IEA based on LEP (Hsa), Lep (Rno)
- Myd88: marker via orthology, IEA based on MYD88 (Hsa), Myd88 (Rno) | implicated via orthology, IEA based on MYD88 (Hsa)
- Cdh1: implicated via orthology, IEA based on CDH1 (Hsa), Cdh1 (Rno) | marker via orthology, IEA based on CDH1 (Hsa)
- Mir193a: marker via orthology, IEA based on MIR193A (Hsa)
- Plod3: marker via orthology, IEA based on PLOD3 (Hsa)
- Met: marker via orthology, IEA based on MET (Hsa); IEA based on MET (Hsa), Met (Rno) | implicated via orthology, IEA based on MET (Hsa)
- Mir27a: implicated via orthology, IEA based on MIR27A (Hsa)
- Arhgap44: marker via orthology, IEA based on ARHGAP44 (Hsa)
- Idh2: marker via orthology, IEA based on IDH2 (Hsa)
- Ccnd1: implicated via orthology, IEA based on CCND1 (Hsa)
- Azin1: implicated via orthology, IEA based on AZIN1 (Hsa)
- Mir20a (microRNA 20a): marker via orthology, IEA based on MIR20A (Hsa)
- Il15ra: marker via orthology, IEA based on IL15RA (Hsa)
- Ckap4: marker via orthology, IEA based on CKAP4 (Hsa)
- Alx4: implicated via orthology, IEA based on ALX4 (Hsa) | marker via orthology, IEA based on ALX4 (Hsa), Alx4 (Rno)
- Havcr1: marker via orthology, IEA based on HAVCR1 (Hsa)
- Ptpn13: implicated via orthology, IEA based on PTPN13 (Hsa)
- Vhl: marker via orthology, IEA based on VHL (Hsa)
- Abce1: marker via orthology, IEA based on ABCE1 (Hsa)
- Mir212: marker via orthology, IEA based on MIR212 (Hsa) | implicated via orthology, IEA based on MIR212 (Hsa)
- Kdm5c: marker via orthology, IEA based on KDM5C (Hsa)
- Otc: marker via orthology, IEA based on OTC (Hsa)
- Atp7b: implicated via orthology, IEA based on Atp7b (Rno)
- Mir22: marker via orthology, IEA based on MIR22 (Hsa)
- Hif1a: implicated via orthology, IEA based on Hif1a (Rno) | marker via orthology, IEA based on HIF1A (Hsa)
- Rnf6: marker via orthology, IEA based on RNF6 (Hsa)
- Src: marker via orthology, IEA based on SRC (Hsa), Src (Rno)
- Xpo1: implicated via orthology, IEA based on Xpo1 (Rno) | marker via orthology, IEA based on XPO1 (Hsa)
- Pot1b: implicated via orthology, IEA based on POT1 (Hsa)
- Fes (Fes proto-oncogene, tyrosine kinase): implicated via orthology, IEA based on FES (Hsa)
- Ikbkg: marker via orthology, IEA based on IKBKG (Hsa)
- Bcorl1: marker via orthology, IEA based on BCORL1 (Hsa)
- Neil3: marker via orthology, IEA based on NEIL3 (Hsa)
- Dynlrb1: marker via orthology, IEA based on DYNLRB1 (Hsa)
- Smad7: marker via orthology, IEA based on SMAD7 (Hsa)
- Cdkn2b: marker via orthology, IEA based on CDKN2A (Hsa)
- Cyp2c37: implicated via orthology, IEA based on CYP2C19 (Hsa)
- Hilpda (hypoxia inducible lipid droplet associated): marker via orthology, IEA based on HILPDA (Hsa) | implicated via orthology, IEA based on HILPDA (Hsa)
- Ercc1: marker via orthology, IEA based on ERCC1 (Hsa)
- Grb7 (growth factor receptor bound protein 7): marker via orthology, IEA based on GRB7 (Hsa)
- Cyp2c38: implicated via orthology, IEA based on CYP2C19 (Hsa)
- Bcl2: marker via orthology, IEA based on Bcl2 (Rno)
- S100a9: marker via orthology, IEA based on S100A9 (Hsa)
- Timd6: marker via orthology, IEA based on HAVCR1 (Hsa)
- Mir411 (microRNA 411): marker via orthology, IEA based on MIR411 (Hsa)
- Ttr: marker via orthology, IEA based on TTR (Hsa), Ttr (Rno); IEA based on TTR (Hsa)
- Srf (serum response factor): implicated via orthology, IEA based on Srf (Rno)
- Srsf1: marker via orthology, IEA based on Srsf1 (Rno)
- Apoc1: marker via orthology, IEA based on APOC1 (Hsa)
- Fas: marker via orthology, IEA based on FAS (Hsa), Fas (Rno)
- Spop: implicated via orthology, IEA based on SPOP (Hsa)
- Ccl2: marker via orthology, IEA based on CCL2 (Hsa)
- Ifna6: implicated via orthology, IEA based on IFNA1 (Hsa), IFNA2 (Hsa)
- Map2k4: marker via orthology, IEA based on MAP2K4 (Hsa)
- Mir29a: marker via orthology, IEA based on MIR29A (Hsa)
- Nfkbia: implicated via orthology, IEA based on NFKBIA (Hsa)
- Pik3r2 (phosphoinositide-3-kinase regulatory subunit 2): marker via orthology, IEA based on Pik3r2 (Rno)
- Reg3d: marker via orthology, IEA based on REG3A (Hsa)
- Blzf1: marker via orthology, IEA based on BLZF1 (Hsa)
- Shc1: marker via orthology, IEA based on Shc1 (Rno)
- Mir133a-1: implicated via orthology, IEA based on MIR133A1 (Hsa) | marker via orthology, IEA based on MIR133A1 (Hsa)
- Tdpoz3: implicated via orthology, IEA based on SPOP (Hsa)
- Spag9: implicated via orthology, IEA based on SPAG9 (Hsa)
- G6pc1: implicated via orthology, IEA based on G6PC1 (Hsa)
- Pafah1b1: marker via orthology, IEA based on PAFAH1B1 (Hsa)
- Tnf: implicated via orthology, IEA based on TNF (Hsa)
- Rad21: implicated via orthology, IEA based on RAD21 (Hsa) | marker via orthology, IEA based on RAD21 (Hsa)
- Cers4: implicated via orthology, IEA based on LAG1 (Sce)
- Hnrnpab: implicated via orthology, IEA based on HNRNPAB (Hsa)
- Anxa6: marker via orthology, IEA based on ANXA6 (Hsa)
- Cbfb: marker via orthology, IEA based on CBFB (Hsa)
- Runx3: marker via orthology, IEA based on RUNX3 (Hsa)
- Rb1: marker via orthology, IEA based on Rb1 (Rno)
- Mapk1: marker via orthology, IEA based on MAPK1 (Hsa)
- Pdgfrl: implicated via orthology, IEA based on PDGFRL (Hsa)
- Polg: implicated via orthology, IEA based on POLG (Hsa), Polg (Rno)
- Gpc3: marker via orthology, IEA based on GPC3 (Hsa) | implicated via orthology, IEA based on Gpc3 (Rno)
- Ern1: implicated via orthology, IEA based on ERN1 (Hsa)
- Fubp1: marker via orthology, IEA based on FUBP1 (Hsa)
- Dmgdh (dimethylglycine dehydrogenase precursor): marker via orthology, IEA based on DMGDH (Hsa)
- Ttk: marker via orthology, IEA based on TTK (Hsa)
- Spock1: implicated via orthology, IEA based on SPOCK1 (Hsa)
- Lepr: implicated via orthology, IEA based on LEPR (Hsa)
- Trp53: marker via orthology, IEA based on Tp53 (Rno) | implicated via orthology, IEA based on TP53 (Hsa), tp53 (Dre)
- Hprt1: marker via orthology, IEA based on Hprt1 (Rno)
- Gjb2: implicated via orthology, IEA based on Gjb2 (Rno)
- Gpx1: implicated via orthology, IEA based on GPX1 (Hsa)
- Fgfr1: implicated via orthology, IEA based on FGFR1 (Hsa)
- Ces1e: marker via orthology, IEA based on CES1 (Hsa)
- Il21: implicated via orthology, IEA based on IL21 (Hsa)
- Aldoc: marker via orthology, IEA based on Aldoc (Rno)
- Pdcd1: implicated via orthology, IEA based on PDCD1 (Hsa)
- Abcb1a: implicated via orthology, IEA based on ABCB1 (Hsa)
- Abcc3: marker via orthology, IEA based on Abcc3 (Rno)
- Txnip: implicated, TAS (Txnip<Hyplip1>) PMID:16607285
- Nkx3-1: marker via orthology, IEA based on NKX3-1 (Hsa)
- Hnf1a (HNF1 homeobox A): implicated via orthology, IEA based on HNF1A (Hsa), Hnf1a (Rno)
- Plk4: marker via orthology, IEA based on PLK4 (Hsa)
- Serpinb5: marker via orthology, IEA based on SERPINB5 (Hsa)
- Rbm10: marker via orthology, IEA based on RBM10 (Hsa)
- Apoa1: marker via orthology, IEA based on APOA1 (Hsa)
- Mir31: marker via orthology, IEA based on MIR31 (Hsa)
- Rictor: marker via orthology, IEA based on RICTOR (Hsa)
- Ifna5: implicated via orthology, IEA based on IFNA1 (Hsa), IFNA2 (Hsa)
- Rnf43: implicated via orthology, IEA based on RNF43 (Hsa)
- Ace: implicated via orthology, IEA based on ACE (Hsa)
- G6pd2: marker via orthology, IEA based on G6pd (Rno); IEA based on G6PD (Hsa)
- Slco1b2: marker via orthology, IEA based on SLCO1B3 (Hsa)
- Mir302d: implicated via orthology, IEA based on MIR302D (Hsa)
- Snw1: marker via orthology, IEA based on SNW1 (Hsa)
- Il1b: implicated via orthology, IEA based on IL1B (Hsa)
- Egf: implicated via orthology, IEA based on EGF (Hsa)
- Ercc2: implicated via orthology, IEA based on ERCC2 (Hsa)
- Csf1r: marker via orthology, IEA based on CSF1R (Hsa) | implicated via orthology, IEA based on CSF1R (Hsa)
- Fgfr4: marker via orthology, IEA based on FGFR4 (Hsa)
- Sart1: implicated, TAS (Sart1<Gt(IST11321E11)Tigm>) PMID:26799785
- Akr1b1: marker via orthology, IEA based on AKR1B1 (Hsa), Akr1b1 (Rno)
- Cdkn2a (cyclin dependent kinase inhibitor 2A): implicated via orthology, IEA based on Cdkn2a (Rno) | marker via orthology, IEA based on CDKN2A (Hsa)
- Jak2: implicated via orthology, IEA based on Jak2 (Rno) | marker via orthology, IEA based on JAK2 (Hsa), Jak2 (Rno)
- Mtdh: implicated via orthology, IEA based on MTDH (Hsa)
- Ifna1: implicated via orthology, IEA based on IFNA1 (Hsa), IFNA2 (Hsa)
- Sf3b1: implicated via orthology, IEA based on SF3B1 (Hsa) | marker via orthology, IEA based on SF3B1 (Hsa)
- Mir196a-2: implicated via orthology, IEA based on MIR196A2 (Hsa)
- Rac1: marker via orthology, IEA based on RAC1 (Hsa)
- Tsc2: marker via orthology, IEA based on TSC2 (Hsa), Tsc2 (Rno)
- Arid1a: implicated via orthology, IEA based on ARID1A (Hsa) | marker via orthology, IEA based on ARID1A (Hsa)
- Tek (TEK receptor tyrosine kinase): marker via orthology, IEA based on Tek (Rno)
- Bmi1: implicated via orthology, IEA based on BMI1 (Hsa)
- Abca1: marker via orthology, IEA based on ABCA1 (Hsa); IEA based on Abca1 (Rno)
- Aldh7a1: marker via orthology, IEA based on ALDH7A1 (Hsa)
- Smarcc1: marker via orthology, IEA based on SMARCC1 (Hsa)
- Erbb4: implicated via orthology, IEA based on ERBB4 (Hsa)
- Phf6 (PHD finger protein 6): marker via orthology, IEA based on PHF6 (Hsa)
- Nrg1: marker via orthology, IEA based on NRG1 (Hsa)
- Mir199b: marker via orthology, IEA based on MIR199B (Hsa)
- Mir154: marker via orthology, IEA based on MIR154 (Hsa)
- Igf2r: implicated via orthology, IEA based on IGF2R (Hsa)
- Foxp3: marker via orthology, IEA based on FOXP3 (Hsa)
- Gm5849: marker via orthology, IEA based on S100A9 (Hsa)
- mt-Nd5: marker via orthology, IEA based on Mt-nd5 (Rno)
- Ifna4: implicated via orthology, IEA based on IFNA1 (Hsa), IFNA2 (Hsa)
- Ifna2 (interferon alpha 2): implicated via orthology, IEA based on IFNA1 (Hsa), IFNA2 (Hsa)
- Asns: marker via orthology, IEA based on Asns (Rno)
- Spp1: implicated via orthology, IEA based on SPP1 (Hsa) | marker via orthology, IEA based on SPP1 (Hsa)

Further genes annotated to more specific terms (4):
Ephx1, Idh1, Prkaca, Sprtn

Disease: hepatocellular carcinoma
A liver carcinoma that has material basis in undifferentiated hepatocytes and located in the liver.
Identifier: DOID:684
Synonyms: adult liver cancer; adult liver cancers; HCC; hepatocellular cancer; hepatocellular cancers; hepatocellular carcinomas
Parent terms: is a adenocarcinoma; is a liver carcinoma
Child terms with annotated genes: Ruijs-Aalfs syndrome (1); fibrolamellar carcinoma (4); hepatocellular clear cell carcinoma (5); aflatoxins-related hepatocellular carcinoma (2)
